Organism: Mus musculus
Source: miEAA, GO Annotations indirect mature

microRNAs (1):
mmu-miR-96-5p

microRNA set: cellular detoxification of nitrogen compound (GO:0070458)
